# nuclear chromosome part (GO:0044454)

Organism: Caenorhabditis elegans
Source: WormEnrichr library GO Cellular Component AutoRIF
Set type: genes linked to the term through PubMed papers that mention both

Genes (115):
- air-2 (Aurora/IPL1-related protein kinase 2)
- akir-1 (Akirin)
- ash-2 (B30.2/SPRY domain-containing protein;Set1/Ash2 histone methyltransferase complex subunit ash-2)
- baf-1 (Barrier-to-autointegration factor 1)
- bub-1 (Mitotic checkpoint serine/threonine-protein kinase bub-1)
- cdc-73 (Cell division cycle protein 73)
- cdk-1 (Cyclin-dependent kinase 1)
- cec-4 (Chromo domain-containing protein cec-4)
- ceh-18 (Homeobox protein ceh-18;POU domain protein)
- cgh-1 (ATP-dependent RNA helicase cgh-1)
- cin-4 (DNA topoisomerase-like protein cin-4)
- cosa-1 (Cyclin N-terminal domain-containing protein)
- csr-1 (Piwi domain-containing protein)
- ctr-9 (RNA polymerase-associated protein CTR9)
- cul-4 (Cullin-4)
- cya-2 (Cyclin-like domain-containing protein)
- daf-12 (Nuclear hormone receptor HR3;Nuclear hormone receptor family member daf-12)
- daf-16 (Forkhead box protein O)
- dnc-1 (Dynactin subunit 1;Dynein associated protein domain-containing protein)
- dnc-2 (putative dynactin subunit 2)
- dpy-21 (Lysine-specific demethylase 9)
- dpy-27 (Chromosome condensation protein dpy-27)
- dpy-28 (Condensin complex subunit 1)
- dpy-30 (Dosage compensation protein dpy-30)
- dpy-5 (Cuticle collagen dpy-5)
- dsb-1 (Double-Strand Break factor)
- dsb-2 (Double-Strand Break factor)
- egl-27 (Egg-laying defective protein 27;GATA-type domain-containing protein)
- emr-1 (Emerin homolog 1)
- fbf-2 (Fem-3 mRNA-binding factor 2)
- gei-17 (E3 SUMO-protein ligase gei-17)
- gld-1 (Female germline-specific tumor suppressor gld-1)
- gpr-1 (G-protein regulator 1)
- gsk-3 (Glycogen synthase kinase-3)
- hal-2 (Coiled-coil domain-containing protein)
- hal-3 (uncharacterized protein)
- him-10 (Kinetochore protein Nuf2 homolog)
- him-3 (HORMA domain-containing protein)
- him-8 (C2H2-type domain-containing protein)
- hpl-2 (Chromobox protein homolog hpl-2)
- hpr-17 (uncharacterized protein)
- hrde-1 (Argonaute protein hrde-1)
- hsf-1 (Heat shock transcription factor hsf-1)
- htp-1 (HORMA domain-containing protein)
- htp-3 (HORMA domain-containing protein)
- htz-1 (Histone H2A.V)
- ins-33 (INSulin related)
- jmjc-1 (Bifunctional lysine-specific demethylase and histidyl-hydroxylase NO66)
- kin-19 (Casein kinase I isoform alpha)
- lem-2 (LEM protein 2)
- lem-3 (Ankyrin repeat and LEM domain-containing protein 1 homolog)
- leo-1 (RNA polymerase-associated protein LEO1)
- let-526 (ARID domain-containing protein)
- lig-4 (DNA ligase IV)
- lin-13 (Zinc finger protein lin-13)
- lin-14 (Protein lin-14)
- lin-40 (DIOX_N domain-containing protein;ELM2 domain-containing protein)
- lin-5 (Spindle apparatus protein lin-5)
- lin-53 (putative histone-binding protein lin-53)
- lmn-1 (Lamin-1)
- lrr-1 (PIF1/LRR1 pleckstrin homology domain-containing protein)
- mdf-1 (uncharacterized protein)
- mel-28 (Protein mel-28)
- mes-2 (Histone-lysine N-methyltransferase mes-2)
- mes-3 (Polycomb protein mes-3)
- mes-4 (Histone-lysine N-methyltransferase mes-4)
- mes-6 (Polycomb protein mes-6)
- metl-5 (rRNA N(6)-adenosine-methyltransferase metl-5)
- morc-1 (ATPase morc-1)
- myo-3 (Myosin-3)
- npp-15 (Nuclear pore complex protein 15)
- nrde-1 (Dynein regulatory complex subunit 7;SWIM-type domain-containing protein)
- nrde-2 (Nuclear exosome regulator NRDE2)
- nrde-3 (Nuclear RNAi defective-3 protein)
- nrde-4 (ANK_REP_REGION domain-containing protein)
- ogt-1 (UDP-N-acetylglucosamine--peptide N-acetylglucosaminyltransferase;protein O-GlcNAc transferase)
- pab-1 (Polyadenylate-binding protein)
- pafo-1 (RNA polymerase II-associated factor 1 homolog)
- pha-4 (Defective pharyngeal development protein 4)
- pkc-3 (Protein kinase C-like 3)
- plk-2 (Serine/threonine-protein kinase plk-2)
- prde-1 (piRNA biogenesis factor prde-1)
- rad-51 (DNA repair protein RAD51 homolog)
- ran-1 (GTP-binding nuclear protein ran-1)
- rba-1 (putative histone-binding protein rba-1)
- rbr-2 (Lysine-specific demethylase rbr-2)
- rec-8 (Meiotic recombination protein rec-8)
- rtfo-1 (RNA polymerase-associated protein RTF1 homolog)
- sas-5 (Spindle assembly abnormal protein 5)
- set-1 (Histone-lysine N-methyltransferase set-1;SET domain-containing protein)
- set-16 (PHD-type domain-containing protein)
- set-17 (Histone-lysine N-methyltransferase set-17)
- set-2 (Histone-lysine N-methyltransferase set-2)
- set-25 (Histone-lysine N-methyltransferase set-25)
- set-4 (Histone-lysine N-methyltransferase Suv4-20)
- sir-2.4 (NAD-dependent protein deacetylase sir-2.4)
- smo-1 (Small ubiquitin-related modifier)
- snpc-4 (snRNA-activating protein complex subunit 4 homolog)
- spd-3 (Spindle defective protein 3)
- spr-5 (Lysine-specific histone demethylase 1)
- spt-16 (FACT complex subunit spt-16)
- sun-1 (Sun domain-containing protein 1)
- swsn-7 (ARID domain-containing protein;SWI/SNF chromatin remodeling complex subunit swsn-7)
- syp-2 (Biogenesis of lysosome-related organelles complex 1 subunit 1)
- syp-3 (Synaptonemal complex protein 3)
- syp-4 (Synaptonemal complex protein 4)
- tank-1 (Poly)
- top-2 (DNA topoisomerase 2 top-2)
- tpxl-1 (TPX2 domain-containing protein)
- trt-1 (Telomerase reverse transcriptase)
- ufd-1 (Ubiquitin fusion degradation protein 1 homolog)
- wapl-1 (WAPL domain-containing protein;Wings apart-like protein homolog 1)
- wrm-1 (Armadillo repeat-containing protein wrm-1)
- zhp-3 (Zip homologous protein 3)
- zip-3 (Transcription factor zip-3)
